Gene set: Body fat percentage 23099 raw
Species: Homo sapiens
Database: Enrichr library UK Biobank GWAS v1
Set type: genes mapped to variants associated with a trait
Resource: https://www.ukbiobank.ac.uk/tag/gwas/

Genes (550):
AARS1 ABCB9 ABHD17C ABHD5 ACAN ACAP2 ACMSD ACO1 ACO2 ACVR2A ADAMTS14 ADAMTS3 ADAMTS6 ADAMTS9 ADAMTSL3 ADARB1 ADCY3 ADCY5 ADCY9 ADGRB2 ADGRB3 ADGRL2 ADH1B ADPGK AFF3
AGBL2 AGBL4 AHCY AIF1 AK5 AKAP6 AKT3 ALKAL2 ALPK3 AMBRA1 ANAPC7 ANKDD1B ANKRD11 ANKRD31 ANKRD44 ANTXR2 AOC1 AP3B1 APOC1 AR ARAP2 ARHGAP15 ARHGAP20 ARHGEF26 ARHGEF6
ARL14EP ARL15 ARPP21 ASB4 ATP2B1 ATP5MF-PTCD1 ATXN2L ATXN7L3 AUTS2 AXIN1 B3GAT1 BAIAP2L2 BCKDHB BDNF BEND7 BICDL1 BMAL1 BNC2 BPTF BRINP3 BRSK2 BTD BTNL2 BTRC C4orf33
CA8 CACNA1C CACNA1D CACUL1 CADM2 CADPS CALB2 CAMKMT CAMTA1 CARMIL1 CBLL2 CCDC171 CCDC85A CCNE1 CCNH CDC27 CDH11 CDH13 CDH20 CDH7 CDK2AP2 CENPC CENPW CGGBP1 CHD6
CHORDC1 CHRDL1 CHRNE CIPC CIRSR CLN3 CLVS1 CMIP COASY COBLL1 COPZ2 COX6A1 CPEB3 CPNE4 CRIM1 CRIPT CRTAC1 CRTAM CRTC1 CSMD1 CSMD2 CSTPP1 CXXC5 CYP2C19 CYTL1
DAAM1 DAXX DCAKD DDX42 DIAPH3 DIS3L DLG1 DLG2 DLG4 DMD DMXL2 DNAJC27 DOCK3 DPYD DUSP10 DUSP13B DUSP6 E2F3 EBF1 EDA2R EDEM3 EEF1AKMT2 EFNA5 EIF3C EIF4E3
ENSA EPHA3 ERBB4 ETAA1 EYS FAIM2 FAM13A FAM182B FAM9B FANCL FBXL17 FHIT FNDC3B FOXN2 FOXO3 FOXP1 FREM1 FRRS1L FTO GABBR1 GADD45G GALNT16 GATB GBE1 GCNT4
GDF5 GFRA2 GIPC2 GIPR GLG1 GNA12 GNAT2 GNPDA2 GON4L GPC3 GPR137 GPR151 GPR61 GRB10 GRIA1 GRID1 GRM4 GTF3A H2BC6 H4C5 H4C6 HIVEP1 HIVEP2 HIVEP3 HLA-A
HMGB1 HNF1A HNF4G HNRNPD HOXA13 HOXA9 HOXC6 HR HRH4 HSD17B12 HTR1A HTT HUWE1 IDUA IGF1R IGF2BP1 IHO1 IL12RB1 IL13RA1 ILRUN INSYN1 INTS15 IPO9 IQSEC1 IRS1
ISL1 ITSN2 JAKMIP3 KCNB2 KCNH5 KCNIP4 KCNJ12 KCNK2 KCNK3 KCNT2 KCNU1 KCTD13 KDM4B KLC1 KLF13 KLF14 KLF16 KLF7 KLHL24 KSR2 LACTBL1 LAT LCORL LDLRAD4 LEKR1
LIN28B LINC02898 LINGO1 LINGO2 LMO3 LMX1B LNPK LONRF2 LRFN2 LRFN5 LRMDA LRRC37A2 LTBP3 LUM LYPLAL1 LYZL4 MAD1L1 MAFF MAGI2 MAML3 MAN1A1 MAP2K5 MAP3K3 MAP6D1 MAPK14
MAPK6 MAPKAPK3 MAST3 MAST4 MC4R MCMDC2 MCTP1 MDGA2 MED13L MED23 MEF2C METTL4 MIB2 MLLT10 MMS22L MRAS MRPL1 MST1R MTCH2 MYO19 MYO1E MYPN NAALAD2 NANP NCKIPSD
NEDD1 NEGR1 NEO1 NFAT5 NFU1 NIM1K NIN NINL NLGN1 NOC3L NPC1 NPIPB6 NR4A2 NRP1 NRSN1 NRXN1 NRXN3 NSF NSUN3 NTM NTMT1 NUDT12 OLFM2 OLFM3 OLFM4
OPTC OR4S1 OR5V1 OR5W2 OSBP2 OTUD7B PACS1 PARD3B PARP8 PATJ PAX2 PCDH17 PCDH18 PCSK1 PDE1C PDE4B PDILT PDS5B PEPD PHACTR1 PHF13 PHF2 PHF21A PIK3C3 PIK3R1
PKHD1 PKIA PKP4 PLEKHG3 POC5 POM121C POM121L2 POU3F3 POU6F2 PPARD PPARG PPL PPP1R21 PPP3CA PRDM5 PREX1 PRKACB PRKD1 PRMT2IP PRMT6 PROS1 PRRC2A PRRX1 PSMD9 PTBP2
PTCD1 PTPN12 PURG PUS7 PWP1 R3HDM1 RALGPS1 RANBP17 RARB RBFOX1 RBM20 RBM26 RBMS1 RBPJ RCC1L RERE RERGL REV3L RGS17 RILPL2 RIN3 RIT2 RMC1 RPTOR RSPO3
RSRC1 RSU1 RTN4 RTN4RL1 RUNX1 SATB1 SBF2 SCAND3 SCN2A SCUBE3 SCYL1 SDCCAG8 SEC16B SEMA6D SENP7 SETBP1 SF3B4 SGCZ SGK1 SH3RF3 SHTN1 SIK3 SKAP1 SLC10A2 SLC12A2
SLC25A37 SLC2A2 SLC30A10 SLC39A8 SLCO3A1 SLIT2 SLITRK6 SMAD3 SMG5 SNRNP35 SNRPC SNX19 SOCS5 SOS2 SPATA21 SPHKAP SPPL2C SRGAP1 SRL SRRM2 SRSF6 SRSF9 SSBP2 SSBP3 SSH2
SSR3 ST7L STK24 STX1B SULF2 SYT14 SYT16 SYT4 TAFA5 TAL1 TARS2 TCERG1L TCF7L2 TEAD1 TEX10 TEX29 TFAP2B TFAP2D THBS3 THEM6 TMEFF2 TMEM120B TMEM151A TMEM161B TMEM165
TMEM182 TMEM219 TMEM64 TMEM69 TMEM87B TNC TNKS TNP1 TNRC6A TOM1L1 TPTE2 TRAF3 TRAF3IP2 TRAM2 TRIB1 TRIM65 TRIM66 TRIP12 TRPS1 TSC2 TSC22D2 TSKU TSNARE1 TSPAN9 TTC12
TTLL11 UBASH3B UBE2E3 UBTF ULK4 UNC5C UNC79 UPK3B USP4 VCAN VPS11 VSX1 WNK1 WSCD2 WWP1 WWP2 YIPF6 YLPM1 YTHDF3 YWHAE ZBTB16 ZBTB38 ZBTB4 ZBTB46 ZBTB7A
ZBTB7C ZC3H4 ZC3H6 ZCCHC12 ZCCHC4 ZCCHC8 ZDHHC21 ZEB2 ZFHX3 ZFHX4 ZFP64 ZGPAT ZHX3 ZIC3 ZMIZ2 ZMYM2 ZNF165 ZNF280C ZNF322 ZNF367 ZNF502 ZNF521 ZNF536 ZNF664 ZZEF1
